# CHEMBL1682346

Organism: Homo sapiens
Source: DSigDB
Evidence: kinase inhibitor profiling, Roche panel

Targets (1):
- CDC7 (cell division cycle 7): Ki 12.5893 nM
